microRNA set: fatty acid biosynthetic process (GO:0006633)
Species: Rattus norvegicus
Database: miEAA, GO Annotations indirect mature

microRNAs (1):
- rno-miR-122-5p
